Organism: Homo sapiens
Source: Harmonizome dataset GeneSigDB Published Gene Signatures
Set type: PubMedID
Association: gene-PubMedID associations by PubMedID of publication reporting gene signature
Measurement: association by data aggregation

Genes (51):
- ACSL1 (acyl-CoA synthetase long chain family member 1)
- AKAP12 (A-kinase anchoring protein 12)
- ANXA1 (annexin A1)
- ARC (activity regulated cytoskeleton associated protein)
- ARG1 (arginase 1)
- ARHGEF5 (Rho guanine nucleotide exchange factor 5)
- BCL2A1 (BCL2 related protein A1)
- BIK (BCL2 interacting killer)
- BTG1 (BTG anti-proliferation factor 1)
- BTG2 (BTG anti-proliferation factor 2)
- C3AR1 (complement C3a receptor 1)
- CA2 (carbonic anhydrase 2)
- CCND2 (cyclin D2)
- CD7 (CD7 molecule)
- CXCR4 (C-X-C motif chemokine receptor 4)
- DYNLT3 (dynein light chain Tctex-type 3)
- EEF1A2 (eukaryotic translation elongation factor 1 alpha 2)
- EXTL2 (exostosin like glycosyltransferase 2)
- FIG4 (FIG4 phosphoinositide 5-phosphatase)
- GBP1 (guanylate binding protein 1)
- GCH1 (GTP cyclohydrolase 1)
- GGH (gamma-glutamyl hydrolase)
- GLIPR1 (GLI pathogenesis related 1)
- HCAR3 (hydroxycarboxylic acid receptor 3)
- HMOX1 (heme oxygenase 1)
- ID2 (inhibitor of DNA binding 2)
- IL1RN (interleukin 1 receptor antagonist)
- KCNMB1 (potassium calcium-activated channel subfamily M regulatory beta subunit 1)
- KIAA0513 (KIAA0513)
- KLF5 (KLF transcription factor 5)
- LITAF (lipopolysaccharide induced TNF factor)
- LST1 (leukocyte specific transcript 1)
- MLC1 (modulator of VRAC current 1)
- NFIL3 (nuclear factor, interleukin 3 regulated)
- PTPN3 (protein tyrosine phosphatase non-receptor type 3)
- PTPRC (protein tyrosine phosphatase receptor type C)
- PTX3 (pentraxin 3)
- RAB31 (RAB31, member RAS oncogene family)
- RGS2 (regulator of G protein signaling 2)
- S100A9 (S100 calcium binding protein A9)
- SECTM1 (secreted and transmembrane 1)
- SERPINF1 (serpin family F member 1)
- SERPINI1 (serpin family I member 1)
- SERTAD2 (SERTA domain containing 2)
- SOD2 (superoxide dismutase 2)
- SPINT2 (serine peptidase inhibitor, Kunitz type 2)
- TANK (TRAF family member associated NFKB activator)
- TRGC1 (T cell receptor gamma constant 1)
- TRIB1 (tribbles pseudokinase 1)
- TUBB (tubulin beta class I)
- VCL (vinculin)

Set: 14517214-Table1
Study: PMID:14517214
Link: http://genesigdb.org/genesigdb/signaturedetail.jsp?signatureId=14517214-Table1
